microRNA set: Zscan5b
Species: Mus musculus
Database: miEAA, TransmiR Transcription factors precursor

microRNAs (2):
mmu-mir-6236, mmu-mir-101c
